# cell dedifferentiation

Organism: Sus scrofa
Source: Gene Ontology annotations
Aspect: biological process
Evidence codes: IEA electronic annotation

The process in which a specialized cell loses the structural or functional features that characterize it in the mature organism, or some other relatively stable phase of the organism's life history. Under certain conditions, these cells can revert back to the features of the stem cells that were their ancestors.

Genes annotated directly: involved in, IEA (4):
FEZF1 FEZF2 CDK6 NANOG

Identifier: GO:0043697
Parent terms: is a dedifferentiation; is a cellular developmental process
